Organism: Homo sapiens
Source: ChEA3 tissue library, colon
Content: genes co-expressed with the factor in samples of this tissue

Co-expressed genes (300):
PARS2, MAP10, TZMP1, TFF3, ZBTB49, TOR1A, DORIP1, TMX2-CTNND1, TPT1P2, RP11-51O6.1, AREL1, COX7A2, KRT18P9, ESPNP, RP11-111K18.1, TSLIG2, PEX11G, GOPC, IGFALS, CTDSPL2, RPS26P11, TMEM126A, EGLN1P1, YWHAZP4, ELP3,
BPGM, XYLB, SNAPC5, PET117, NOAZFP, NDUFB4P1, WDR20, RP5-878I13.1, IER3IP1, ZNF596, URI1, HSPA14, DHX29, ZNF420, PPP1R11P1, UBA3, ING2, SHPK, SHLD3, TAF1B, MAIP1, PSMG2, SNAP23P1, KRT18P34, MRS2,
BSG, CLYBL, CDNF, RWDD3, OCIAD2, ZMYND12, DIO3, CYP2R1, EFNA4, KRT8P50, SCGB2A1, LRRC47, PIP5KL1, UQCR10, TAF12, NUDT8, KRT84, NCBP2AS2, TCEA1, MTCO1P15, VAMP3, SUCLA2, CNGA1, ABCC6P1, SPTSSA,
KRT14, DPP3, GOT2, NPAT, ZNF836, RPS15AP6, MYL12B, ANXA2P1, TMED9, ABRAXAS2, C2orf69, RP11-154D6.2, RNF121, PDE6G, IL32, DYNLT2B, GINM1, MED30, GSTP1, KRT8P43, IL9R, MED31, IMP3, IL31RA, MESD,
NDUFC1, DHRS7B, C5orf15, TMED4, SMUG1, CRNKL1, AZIN1, TEX2, TUBAL3, CHMP2B, RNF181, IDNK, ANKRD39, KRT8P34, VPS33B, RP11-536P16.5, GTF2H1, GOLGA2P10, ANXA2P2, CCDC34, RPL36AL, HINT2, ATG4C, RPSAP1, RP11-81A22.5,
MRPL32, PDCL, FBXW11, RP4-566D2.1, GAPDHP2, AMMECR1L, C1QTNF12, FBXL17, BIVM, HMGN5, AC108479.2, MMGT1, YBX1P1, SMIM22, PGM5P4, CIB1, MAMSTR, AGK, SLC66A3, HCCS, ZSWIM4, SUSD1, ARV1, CNFN, ENHO,
SPATC1L, RP11-74E24.2, KIAA0513, WDFY1, PSMB5, CLVS1, UNC50, PDCD2L, RAB6A, ATP5PO, B3GNT2, C19orf25, C15orf61, AC096664.1, POGLUT1, HSD17B10, TMA16, AC091633.2, ANXA8, HOXA11, UBTFL11, COQ3, INTS15, SELENOT, TMEM35B,
ACOX3, RP11-107F6.4, PRMT7, TIMM10B, SFN, ZP1, SPDEF, ZNF799, GGACT, TMEM25, RP11-567M21.3, SPINK2, LRPAP1, DPCD, SPSB1, CWC15, CDC123, PPIC, DCTPP1, FKBP7, F8A2, DYNLT3, CTB-134H23.3, DLD, C2orf15,
PRPS2, C11orf52, AP000687.1, NOG, XXBAC-BPG248L24.12, SUMF1, BOLA2B, FBXO21, CYP4F11, TPM3P1, CTD-2006C1.10, ZDHHC4, ARL6, METTL25, CRIPT, C8orf88, LRRC37A5P, RP5-862P8.3, CNIH1, MRPS18C, MDP1, KDSR, GMPR2, EAF1, RPS2P32,
RP11-16L9.1, LIN54, COX8A, R3HCC1L, PNLIPRP2, DPH6, TXNDC9, FOXE3, THAP7, LTC4S, POLE4, CTD-2013N17.1, GAPDHP40, GAPDHP63, EPDR1, CRBN, HEATR3, KRT8P46, DMRTA1, TCF15, IGHMBP2, NPM1P21, DCLRE1B, TEFM, OCIAD1,
EYA3, RPP25, WDR48, NALF1, AQP8, RP11-249C24.12, TBL2, CRLS1, IKBKB, SKIDA1, NKX3-1, PCMT1, BCKDHA, ECRG4, NTRK1, EFL1, RPL15P18, MANBA, CKMT2, UBXN8, PPY, ZFP69B, ZNF398, RWDD2A, COMMD2,
UXS1, MTCO2P12, DGCR6, TRAV1-1, MED10, NTNG1, POLR2L, KLHL20, SIK3, RAD23BP1, WRNIP1, DEDD, RP11-386M24.4, ASPG, GLRX3, C11orf24, EXOSC10, SLC35E4, PHYHIP, KRT18P31, ACBD3, AGTRAP, GIGYF2, RNF216P1, RNF139

Transcription factor: ZNF132 (zinc finger protein 132)
